AT1G26800
Arabidopsis thaliana, AGRIS AtRegNet

Unconfirmed direct targets, activated, PMID 25265867 (1):
- VND7 (vascular related NAC-domain protein 7)
